# telomerase catalytic core complex

Organism: Mus musculus
Source: Gene Ontology annotations
Aspect: cellular component
Evidence codes: IBA biological aspect of ancestor; IEA electronic annotation; IMP mutant phenotype; ISO sequence orthology; NAS non-traceable author statement

The minimal catalytic core of telomerase is a ribonucleoprotein complex composed of a catalytic reverse transcriptase subunit and an RNA subunit that provides the template for telomeric DNA addition.

Genes annotated directly (2):
- Terc (telomerase RNA component): part of, IEA
- Tert (telomerase reverse transcriptase): part of, IMP PMID:16037417; NAS PMID:20351177; IBA; IEA; 1 more

Complexes and other annotated entities (1):
- Telomerase catalytic core complex: part of, IMP PMID:16037417

Identifier: GO:0000333
Parent terms: is a telomerase holoenzyme complex; is a transferase complex, transferring phosphorus-containing groups
